TG(20:3(5Z,8Z,11Z)/20:1(11Z)/18:2(9Z,12Z))
Homo sapiens, Harmonizome dataset HMDB Metabolites of Enzymes

Link: http://www.hmdb.ca/metabolites/HMDB51070
Set type: metabolite
Association: protein-metabolite associations by manual literature curation
Measurement: association by literature curation

Genes (34):
APOA1, APOA4, APOA5, APOB, APOC3, APOE, CD36, CEL, CES1, CETP, CPT1A, CPT1B, CPT2, DGAT1, DGAT2, LIPA, LIPC, LIPE, LIPF, LIPG, LPL, MGLL, MOGAT1, MOGAT2, MOGAT3,
MTTP, P4HB, PLB1, PNLIP, PNLIPRP1, PNLIPRP2, PNPLA3, PNPLA4, SLC27A1
